Organism: Homo sapiens
Source: Harmonizome dataset Pathway Commons Protein-Protein Interactions
Set type: interacting protein
Association: protein-protein associations from low-throughput or high-throughput protein-protein interaction data
Measurement: association by data aggregation

Genes (356):
NBN, CCDC59, RPL8, POLR2H, FHIP2A, CGGBP1, ZHX3, OR4D6, PES1, CHD1L, SIN3B, CD58, C18orf54, NR2F6, GTF2I, BUB3, USF2, HSPA2, TRIM28, U2AF1, HNRNPA1, RBM3, TNP2, HNRNPD, RPL35,
NR2F1, IGF2BP1, RFC4, DDB2, FOXK1, NR2F2, THRAP3, RPL19, KDELR2, HABP2, CKAP5, RPS11, YBX1, PRSS21, DNAJC9, NUCLEOLIN, RNASEH1, MSH3, IGF2BP3, RPL24, POLR3E, MRPS23, ELF1, PPP6R3, MSH6,
MTA3, TERF2, SP1, RPS3, RAN, SP3, H1-10, HMGB1, TFCP2, NFATC2, DNTTIP1, PTMS, RPS14, THYN1, RECQL, NONO, EXOSC6, HDAC1, RFC5, KIFC1, RPS24, SSBP1, TFAP4, RPS23, CERT1,
PARP1, YBX3, MRPS9, CENPB, HNF1A, MAP4, IL21, PRDM16, ATIC, TOP1, H2BC12, TFPI, CLOCK, POLR3D, MYO1D, ZC3HAV1, TIAL1, REPIN1, H1-2, ELAVL1, FOXK2, HSPA8, TSLIG3B, RBM39, RBM14,
EXOSC2, CBX5, EPB41L5, HNRNPC, RPS13, UHRF2, POLB, TOPBP1, S100A8, POLR3C, FUS, RPL23, MYC, BRD7, POLR3A, AGO1, EWSR1, CENPA, SMARCC2, UHRF1, MTREX, ESRRA, DDX20, TTF2, STAC,
SUB1, LIN28B, HNRNPAB, SMARCAL1, DDX1, RFC1, ZNF335, NXF1, RPL23A, SYNJ2, PATL1, THAP11, ARID3A, SSB, MSH2, TMEM59, CTNNB1, NUSAP1, HMGB3, PABPN1, SRSF7, ASPH, DIPK1A, HAUS6, INO80E,
HNRNPA2B1, SAP130, RPA3, CABIN1, LYZ, UBC, CRCP, POU2F1, IFNA16, G3BP2, H2AZ1, CCDC107, RPL17, GRAMD1C, NAV3, PPP4R4, HPF1, TPK1, EHMT1, SRP9, CTBP1, PEG10, DUS3L, RBMX, RPS7,
EXOSC4, RPL22, CNBP, DDB1, XRCC6, RPL32, H1-0, DECR2, H2BC1, ZBTB7A, FARP1, CASP7, HNRNPU, MDM2, MDC1, TARDBP, ZFP91, PCBP1, CIRBP, CENPV, CDH1, ERC1, HNRNPDL, POLR3H, H1-4,
NFIA, POLG2, XPA, FAM168B, SFPQ, FKBP3, HNRNPM, TM2D2, E2F1, ARID3B, ZNF747, MTCL3, HDAC2, RTCB, RTN3, HNRNPA3, ZHX2, RPS4Y2, CASP8, POLR1D, POLG, CHRDL1, SOX9, MRE11, RPS25,
MACF1, RFC2, RPL26, TAF1, POLE2, CDCA7, HNRNPA0, MBD2, RPL38, CCDC33, SLC35F6, CTCF, ALYREF, PRICKLE2, PCNA, BANF1, CASP3, RPA2, RPA1, NFIC, FBL, GNAQ, CHRAC1, H2AC25, MPG,
DAZAP1, VRK1, POLRMT, SMARCB1, MIDEAS, G3BP1, XRCC1, CMAS, DDX5, UTP15, ADD3, SET, EXOSC9, RAD50, EXOSC7, ASF1A, RPL36A, SMARCE1, TIA1, XRCC5, SMARCA5, DFFB, EXOSC5, RPS8, POLR3F,
FN1, USP10, NCALD, H3-3A, C19orf53, HMGA1, MGME1, EHMT2, NGEF, H2AC19, PCCA, EXOSC10, KLF16, NFAT5, HMGB2, ZNF462, RPS26, H2BC3, YEATS2, DDX39B, VPS37C, LIG3, UBP1, SRP14, BTAF1,
RPS10, HSPA9, POLR1C, H2AX, WIZ, COXFA4, RPS9, DIS3L2, GLUD1, BRCA1, PNKP, ING5, PRKDC, RPS6, ZZZ3, TFCP2L1, SRSF3, CCDC86, SRSF5, HMGN2, ZNF787, ZBTB7B, ZNF321P, ZC2HC1A, TERF2IP,
PKNOX1, MAX, DIDO1, RPS4X, ARID2, HMGA2, RTRAF, ARID1A, RBM4, RPS15A, TFAM, H1-5, RNF146, APLF, EPB41L2, RPL27A, TRMT6, POLR3B, LDAF1, CAPRIN1, APEX1, ANKS6, RFC3, H4C6, MARK2,
U2AF2, POLR2E, EXOSC1, RPL31, METTL17, RPL26L1

Set: PARP2
poly (ADP-ribose) polymerase 2. This gene encodes poly(ADP-ribosyl)transferase-like 2 protein, which contains a catalytic domain and is capable of catalyzing a poly(ADP-ribosyl)ation reaction. This protein has a catalytic domain which is homologous to that of poly (ADP-ribosyl) transferase, but lacks an N-terminal DNA binding domain which activates the C-terminal catalytic domain of poly (ADP-ribosyl) transferase. The basic residues within the N-terminal region of this protein may bear potential DNA-binding properties, and may be involved in the nuclear and/or nucleolar targeting of the protein. Two alternatively spliced transcript variants encoding distinct isoforms have been found. [provided by RefSeq, Jul 2008] (NCBI Entrez Gene Database, 10038)
Link: http://www.ncbi.nlm.nih.gov/gene/10038
